# PD227079

Organism: Homo sapiens
Source: Probes & Drugs

Targets (4):
- KMT2A (lysine methyltransferase 2A): biochemical pActivity 4.5
- MAPT (microtubule associated protein tau): biochemical pActivity 4.4
- MEN1 (menin 1): biochemical pActivity 4.5
- PTPN11 (protein tyrosine phosphatase non-receptor type 11): biochemical pActivity 5.3
